regulation of neuron apoptotic process
Caenorhabditis elegans, Gene Ontology annotations

Any process that modulates the occurrence or rate of cell death by apoptotic process in neurons.

Identifier: GO:0043523
Synonyms: regulation of apoptosis of neuronal cells; regulation of apoptosis of neurons; regulation of neuron programmed cell death; regulation of neuronal cell programmed cell death; regulation of programmed cell death of neuronal cells; regulation of programmed cell death, neurons
Parent terms: is a regulation of apoptotic process
Regulates: regulates neuron apoptotic process
Child terms with annotated genes: negative regulation of neuron apoptotic process (3); positive regulation of neuron apoptotic process (3)
Aspect: biological process
Evidence codes: IMP mutant phenotype

Genes annotated directly (1):
- tor-2 (Torsin): involved in, IMP PMID:15829632

Further genes annotated to more specific terms (6):
tag-120 csp-1 tra-1 ced-3 Y42H9AR.2 xbx-6
